Gene list: positive regulation of glucose import
Species: Homo sapiens
Database: Harmonizome dataset GO Biological Process Annotations 2023
Description: Any process that activates or increases the frequency, rate or extent of the import of the hexose monosaccharide glucose into a cell or organelle. (Gene Ontology, GO_0046326)
Link: http://amigo.geneontology.org/amigo/term/GO_0046326
Set type: biological process
Association: gene-biological process associations from curated gene annotations
Measurement: association by literature curation

Genes (26):
ADIPOQ, AKT1, AKT2, APPL1, ARPP19, C1QTNF12, CAPN10, CLTCL1, CREBL2, ERFE, FGF19, FGF21, IGF1, INS, INSR, IRS1, IRS2, ITLN1, OCLN, OSBPL8, PIK3R1, PRKCI, PTH, PTPN11, RHOQ,
SORBS1
